Organism: Homo sapiens
Source: Harmonizome dataset GeneRIF Biological Term Annotations
Set type: biological term
Association: gene-biological term associations from literature-supported statements describing functions of genes
Measurement: association by literature curation

Genes (200):
ABCA1, ABCB1, ACE2, ACSL1, ADH1B, ADH1C, ADIPOQ, ADIPOR1, ADORA2A, ADRA2A, ADRB2, AGT, AHR, ALDH1A1, ALDH2, AMY1A, ANKK1, APOA1, APOA5, APOB, APOC3, APOE, AR, ATF2, ATP1A1,
AUTS2, BDNF, BGLAP, BHMT, BNIP3, BRCA1, BRCA2, C3, CASP3, CASR, CCND1, CD14, CD36, CDH1, CDKN2A, CETP, CHCHD2, CHRNA3, CLOCK, CLPTM1L, COMT, COX5B, CPB2, CR1, CRHR1,
CRHR2, CRP, CXCL8, CYGB, CYP11B2, CYP19A1, CYP1A1, CYP1A2, CYP2A6, CYP2D6, CYP2E1, CYP3A4, CYP3A5, DBH, DLD, DLST, DRD2, DRD4, ERBB2, ERCC2, ERCC5, ERCC6, ESR2, ESRRG, F13A1,
F7, FMO3, FNDC5, FTO, GCG, GGT1, GHRL, GHSR, GIP, GNB3, GOT1, GPT, GPX1, GSTM1, GSTO1, GSTO2, GSTP1, GSTT1, HBA1, HIF1A, HK2, HLA-DQB1, HMOX1, HPSE, HRAS,
HSD17B1, HTR2A, ICAM1, IGF1, IGFBP3, IL15, IL1B, IL1RN, IL2, IL6, INS, JAK2, KCNQ2, KRT18, LCT, LEP, LIPG, MAOA, MAOB, MIR23A, MIR378A, MIR499A, MT-ND2, MT-ND5, MTHFR,
MTOR, MTR, MTRR, MYBPC3, NAT1, NAT2, NDUFS4, NFE2L2, NOS3, NPPB, NPY, NQO1, OGDH, OGG1, OPRL1, OPRM1, OXT, PCSK9, PER2, PITPNM1, PLG, PNOC, PNPLA3, POMC, PON1,
PPARA, PPARD, PPARG, PPARGC1A, PPARGC1B, PROC, PTGS2, RAD23B, RARRES2, RBP4, RELA, RNASEL, RRP8, RUVBL2, S100A9, S100B, SERPINA1, SERPINE1, SHBG, SIRT1, SLC27A1, SLC2A1, SLC2A2, SLC2A4, SLC40A1,
SLC6A3, SLC6A4, SOD2, SREBF1, SULT1A1, TAS1R2, TAS2R13, TAS2R16, TAS2R38, TCF7L2, TEK, TG, TGFB1, TGFB2, THBD, TMBIM6, TNF, TNKS, TP53, UCP2, UGT1A1, XPC, XRCC1, XRCC3, ZNF639

Gene set: consumption
